microRNA family (representative): cel-miR-793
Species: Caenorhabditis elegans
Database: TargetScan Worm 6.2
Method: predicted from conserved seed matches in 3' UTRs; 8mer sites are usually the strongest, then 7mer-m8 and 7mer-A1

Predicted targets with a conserved site (109):
- aakg-5 (CBS domain-containing protein)
- ari-2 (putative E3 ubiquitin-protein ligase ariadne-2)
- ast-1 (Transcription factor ast-1)
- C18H7.1 (VWFA domain-containing protein)
- C50B6.3 (DUF3452 domain-containing protein)
- ccr-4 (poly(A)-specific ribonuclease)
- ceh-14 (LIM/homeobox protein ceh-14)
- ceh-18 (Homeobox protein ceh-18;POU domain protein)
- cids-2 (CID domain-containing protein)
- cog-1 (Homeobox domain-containing protein)
- col-167 (Nematode cuticle collagen N-terminal domain-containing protein)
- col-170 (Nematode cuticle collagen N-terminal domain-containing protein)
- col-91 (Putative cuticle collagen 91)
- cri-1 (Headcase middle domain-containing protein)
- ctbp-1 (C-terminal-binding protein 1)
- daf-12 (Nuclear hormone receptor HR3;Nuclear hormone receptor family member daf-12)
- daf-16 (Forkhead box protein O)
- daf-5 (Ski protein homolog)
- daf-9 (3-ketosteroid oxygenase;Cytochrome P450)
- dct-1 (NIP3 homolog)
- dmd-10 (Doublesex- and mab-3-related transcription factor dmd-10)
- dpsm-1 (MATH domain-containing protein)
- dpy-2 (Cuticle collagen dpy-2)
- egl-10 (Regulator of G-protein signaling egl-10)
- ent-2 (Equilibrative nucleoside transporter 3)
- ephx-1 (SH2 domain-containing protein)
- ets-9 (ETS domain-containing protein)
- evl-14 (Cnd1 domain-containing protein)
- F18C5.10 (uncharacterized protein)
- F32B5.6 (BTB domain-containing protein;MIF4G domain-containing protein)
- F35G2.1 (Sulfhydryl oxidase)
- F41B4.3 (Proteobacterial sortase system OmpA family protein)
- F57A8.1 (Protein TSSC4)
- F57G12.1 (uncharacterized protein)
- fib-1 (rRNA 2'-O-methyltransferase fibrillarin)
- fkh-7 (Fork-head domain-containing protein)
- flcn-1 (Folliculin;Folliculin DENN domain-containing protein;UDENN FLCN/SMCR8-type domain-containing protein)
- fln-2 (Calponin-homology (CH) domain-containing protein;Filamin-A;ZM domain-containing protein)
- fos-1 (Transcription factor fos-1)
- hbl-1 (C2H2-type domain-containing protein;Hunchback-like protein)
- helicase
- hil-7 (Histone H1)
- hmg-5 (HMG box-containing protein 5)
- inx-6 (Innexin-6)
- K01A2.10 (CCDC92 domain-containing protein;CCDC92/74 N-terminal domain-containing protein)
- K02E10.4 (uncharacterized protein)
- K04B12.2 (snRNA-activating protein complex subunit 3)
- K10C3.4 (Transmembrane protein 98)
- kin-20 (Casein kinase I isoform delta)
- lin-14 (Protein lin-14)
- lin-28 (Protein lin-28)
- lmp-1 (LAMP family protein lmp-1)
- mab-31 (Male abnormal protein mab-31)
- maf-1 (Neural retina-specific leucine zipper protein)
- mak-1 (MAP kinase-activated protein kinase mak-1)
- mct-6 (Major facilitator superfamily (MFS) profile domain-containing protein)
- mdf-2 (HORMA domain-containing protein;Mitotic spindle assembly checkpoint protein MAD2A)
- mdt-15 (Mediator of RNA polymerase II transcription subunit 15)
- mdt-26 (TFIIS N-terminal domain-containing protein)
- meic-1 (Gamma-tubulin complex component)
- nduf-7 (putative NADH dehydrogenase)
- nep-26 (Neprilysin)
- nhr-138 (Nuclear Hormone Receptor family)
- nhr-154 (Nuclear hormone receptor family member nhr-154)
- nhr-17 (Nuclear Hormone Receptor family)
- nhr-19 (Nuclear hormone receptor family member nhr-19)
- nhr-25 (Nuclear hormone receptor family member nhr-25)
- nhr-3 (Nuclear hormone receptor family member nhr-3)
- nhr-4 (Nuclear hormone receptor family member nhr-4)
- nhr-41 (Nuclear Hormone Receptor family;Nuclear hormone receptor E75;Nuclear receptor)
- nhr-43 (Nuclear hormone receptor family member nhr-43)
- nhr-84 (Nuclear Hormone Receptor family)
- ntl-3 (NOT2/NOT3/NOT5 C-terminal domain-containing protein;Not3 domain-containing protein)
- ocrl-1 (Rho-GAP domain-containing protein)
- pan-1 (P-granule-associated novel protein 1)
- pitr-1 (Phosphate transporter)
- psa-3 (Transcriptional coregulator psa-3)
- ptp-4A2 (TYR_PHOSPHATASE_2 domain-containing protein)
- rbm-26 (C3H1-type domain-containing protein;RRM domain-containing protein)
- rnt-1 (Runt-related transcription factor rnt-1)
- rsbp-1 (Abi_C domain-containing protein)
- scpl-3 (CTD small phosphatase-like protein 3;FCP1 homology domain-containing protein)
- sel-7 (Putative transcription factor sel-7)
- skn-1 (BZIP domain-containing protein;Protein skinhead-1)
- sma-1 (Spectrin beta chain)
- srpa-68 (Signal recognition particle subunit SRP68)
- srr-4 (Serpentine Receptor, class R)
- syd-9 (Zinc finger protein syd-9)
- T14B1.1 (DUF4116 domain-containing protein)
- T25D10.4 (uncharacterized protein)
- tag-97
- tbc-10 (Rab-GAP TBC domain-containing protein)
- tsp-9 (Tetraspanin)
- ttr-31 (Transthyretin-like family protein)
- twk-44 (Potassium channel domain-containing protein)
- uba-1 (E1 ubiquitin-activating enzyme)
- ubc-25 (Ubiquitin-conjugating enzyme E2 25)
- unc-129 (BMP-like protein unc-129)
- unc-71 (Disintegrin and metalloproteinase domain-containing protein unc-71)
- W02C12.1
- Y102A11A.9 (HALZ domain-containing protein;Lebercilin domain-containing protein)
- Y47G6A.32 (MANSC domain-containing protein)
- Y51H4A.25 (EGF-like domain-containing protein)
- Y73E7A.8 (Mucin-5AC)
- ZC190.4 (SAM domain-containing protein)
- zfp-1 (Zinc finger protein zfp-1)
- zig-1 (Zwei Ig domain protein zig-1)
- ZK154.1 (Apple domain-containing protein)
- ztf-7 (Zinc finger protein ztf-7)
